Organism: Mus musculus
Source: miEAA, miRTarBase mature

microRNAs (1):
mmu-miR-324-3p

microRNA set: Prrt1
